2-methoxy-6-polyprenyl-1,4-benzoquinol methyltransferase activity
Rattus norvegicus, Gene Ontology annotations

Catalysis of the reaction: a 2-methoxy-6-all-trans-polyprenyl-1,4-benzoquinol + S-adenosyl-L-methionine = a 6-methoxy-3-methyl-2-all-trans-polyprenyl-1,4-benzoquinol + S-adenosyl-L-homocysteine + H+.

Identifier: GO:0008425
Synonyms: 2-polyprenyl-6-methoxy-1,4-benzoquinone methylase activity; 2-polyprenyl-6-methoxy-1,4-benzoquinone methyltransferase activity; coenzyme Q biosynthesis methyltransferase activity; coenzyme Q biosynthetic process methyltransferase activity
Parent terms: is a C-methyltransferase activity
Aspect: molecular function
Evidence codes: IBA biological aspect of ancestor; IEA electronic annotation; ISO sequence orthology; ISS sequence or structural similarity

Genes annotated directly (1):
- Coq5 (coenzyme Q5, methyltransferase): enables, IEA; ISS (has input 2-decaprenyl-6-methoxyhydroquinone; has output 2-decaprenyl-6-methoxy-3-methylhydroquinone; part of ubiquinone biosynthetic process); IBA; ISO
